Organism: Mus musculus
Source: MSigDB 2026.2.Mm, Mammalian Phenotype Ontology

Members (5):
- Tgfb3 (transforming growth factor, beta 3)
- Snai2 (snail family zinc finger 2)
- Apaf1 (apoptotic peptidase activating factor 1)
- Hoxa2 (homeobox A2)
- Lrrc32 (leucine rich repeat containing 32)

Set: MP_PERSISTENCE_OF_MEDIAL_EDGE_EPITHELIUM_DURING_PALATAL_SHELF_FUSION
palatal shelves meet at the midline during development but do not adhere along the medial edge epithelia, and fail to form the midline epithelial seam
Exact source: MP:0009889
